Oryza sativa Japonica Group: curated Gene Ontology annotations (part 12 of 13)
Source: UniProt-GOA
Evidence codes: EXP inferred from experiment; IC inferred by curator; IDA direct assay; IEP expression pattern; IGC genomic context; IGI genetic interaction; IMP mutant phenotype; IPI physical interaction; ISO sequence orthology; ISS sequence or structural similarity; NAS non-traceable author statement; RCA reviewed computational analysis; TAS traceable author statement

protein binding (molecular function, GO:0005515)
- CPK18: enables, IPI with UniProtKB:Q10N20 PMID:25035404
- LF: enables, IPI with UniProtKB:Q10CH5 PMID:21549224; enables, IPI with UniProtKB:Q0JNI9 PMID:21549224
- FLO6: enables, IPI with UniProtKB:Q6K8D9 PMID:19339499; enables, IPI with UniProtKB:D0TZF0 PMID:24456533
- RBP-P: enables, IPI with UniProtKB:Q0J9Y2 PMID:30190374; enables, IPI with UniProtKB:Q6YZW2 PMID:30190374; enables, IPI with UniProtKB:Q0DGP6 PMID:32471860
- SAPK9 (Serine/threonine-protein kinase SAPK9): enables, IPI with UniProtKB:Q69TW5 PMID:22301130
- ERDJ3A: enables, IPI with UniProtKB:Q6Z058 PMID:24153418
- RAR1: enables, IPI with UniProtKB:Q0JL44 PMID:18257679; enables, IPI with UniProtKB:P49027 PMID:18723578; enables, IPI with UniProtKB:Q0JL44 PMID:18156216
- BRI1: enables, IPI with UniProtKB:Q7XV05 PMID:24482436; enables, IPI with UniProtKB:Q762B4; enables, IPI with UniProtKB:Q6ZBF6
- NINJA1: enables, IPI with UniProtKB:Q69TW5 PMID:27468891; enables, IPI with UniProtKB:Q75LV6 PMID:40074903
- COI1A: enables, IPI with UniProtKB:Q6ZJU3 PMID:23320078; enables, IPI with UniProtKB:Q6ES51 PMID:23320078; enables, IPI with UniProtKB:Q7XEZ1 PMID:23320078
- HKT1;3: enables, IPI with UniProtKB:Q0DET3 PMID:25750424; enables, IPI with UniProtKB:Q0DET3 PMID:28723420
- NAC23: enables, IPI with UniProtKB:Q5VNK1 PMID:27872632
- KU70: enables, IPI with UniProtKB:Q75IP6 PMID:19923234
- PIL15: enables, IPI with UniProtKB:Q689G9 PMID:21549224; enables, IPI with UniProtKB:A0A0P0WQ90 PMID:21549224
- RPA2B (Replication protein A 32 kDa subunit B): enables, IPI with UniProtKB:Q6YZ49 PMID:16428324; enables, IPI with UniProtKB:Q9SDK9 PMID:16428324
- FIE2: enables, IPI with UniProtKB:Q10MI4 PMID:23505380; enables, IPI with UniProtKB:Q10MI4 PMID:23150632
- AP2-2: enables, IPI with UniProtKB:Q0J7U6 PMID:26631749
- P58B: enables, IPI with UniProtKB:Q6Z7B0 PMID:24153418
- TIFY11B (Protein TIFY 11b): enables, IPI with UniProtKB:Q60EH4 PMID:23320078; enables, IPI with UniProtKB:Q10JI3 PMID:40074903
- VP1: enables, IPI with UniProtKB:Q8RZ35 PMID:17604002; enables, IPI with UniProtKB:Q6ZDF3 PMID:10611387
- LFNR1: enables, IPI with UniProtKB:Q03200 PMID:26941088; enables, IPI with UniProtKB:Q10A77 PMID:26941088
- NFYB10: enables, IPI with UniProtKB:A6BLW4 PMID:26542958; enables, IPI with UniProtKB:Q655V5 PMID:26542958; enables, IPI with UniProtKB:Q9XE33 PMID:26542958
- RING454: enables, IPI with UniProtKB:Q6YVY6 PMID:40074903; enables, IPI with UniProtKB:Q10Q07 PMID:40074903; enables, IPI with UniProtKB:Q10JI3 PMID:40074903
- NFYC6: enables, IPI with UniProtKB:Q0J7P4 PMID:26542958; enables, IPI with UniProtKB:Q69J40 PMID:26542958; enables, IPI with UniProtKB:Q75IZ7 PMID:26542958
- MADS18 (MADS-box transcription factor 18): enables, IPI with UniProtKB:Q6EU39 PMID:10444103; enables, IPI with UniProtKB:Q6EU39 PMID:12684538
- OsRPT4 (AAA+ ATPase domain-containing protein): enables, IPI with UniProtKB:Q9LGE3 PMID:18701670
- NRT2.3: enables, IPI with UniProtKB:Q6ZI50 PMID:21486304
- 60SP0 (Large ribosomal subunit protein uL10): enables, IPI with UniProtKB:Q0DGP6 PMID:25848690
- MADS1: enables, IPI with UniProtKB:Q6EU39 PMID:10444103; enables, IPI with UniProtKB:Q10CQ1 PMID:11197326; enables, IPI with UniProtKB:Q6Q9I2 PMID:11197326
- XA21: enables, IPI with UniProtKB:Q7XV05 PMID:24482436; enables, IPI with UniProtKB:Q6EPZ0 PMID:22735448
- IBH1: enables, IPI with UniProtKB:Q6YUX0 PMID:27879391; enables, IPI with UniProtKB:Q0J0G7 PMID:27879391; enables, IPI with UniProtKB:A3BV95 PMID:34360554
- Os01g0797600: enables, IPI with UniProtKB:Q0D3I7 PMID:26307379
- TGAL7 (Transcription factor TGAL7): enables, IPI with UniProtKB:A2CIR7 PMID:24919709; enables, IPI with UniProtKB:Q2RAQ5 PMID:24919709; enables, IPI with UniProtKB:Q2QXZ2 PMID:24919709
- TIFY11D (Protein TIFY 11d): enables, IPI with UniProtKB:Q6Y9P5 PMID:23320078; enables, IPI with UniProtKB:Q60EH4 PMID:23320078; enables, IPI with UniProtKB:Q75KV9 PMID:21332845
- SWI3A: enables, IPI with UniProtKB:Q6YTW6 PMID:32808364
- DRM2: enables, IPI with UniProtKB:Q6Z2Z4 PMID:23732981
- TGAL5 (Transcription factor TGAL5): enables, IPI with UniProtKB:A2CIR7 PMID:24919709; enables, IPI with UniProtKB:Q2RAQ5 PMID:24919709; enables, IPI with UniProtKB:Q2QXZ2 PMID:24919709
- SWEET11: enables, IPI with UniProtKB:Q94EE4 PMID:20852017; enables, IPI with UniProtKB:Q60EN8 PMID:20852017
- GSK1: enables, IPI with UniProtKB:Q5Z807 PMID:22570626
- SAPK6: enables, IPI with UniProtKB:Q69TW5 PMID:22301130
- ILI4: enables, IPI with UniProtKB:Q6ASS9 PMID:27879391
- ILI6: enables, IPI with UniProtKB:Q6AT90 PMID:22363621
- RGG1: enables, IPI with UniProtKB:Q40687 (occurs in protein-containing complex) PMID:15078334
- UAM3: enables, IPI with UniProtKB:Q8H8T0 PMID:17182701; enables, IPI with UniProtKB:Q7FAY6 PMID:17182701
- BIP103: enables, IPI with UniProtKB:Q942F3
- TGAL8 (Transcription factor TGAL8): enables, IPI with UniProtKB:A2CIR7 PMID:24919709; enables, IPI with UniProtKB:Q2RAQ5 PMID:24919709; enables, IPI with UniProtKB:Q2QXZ2 PMID:24919709
- MOF1: enables, IPI with UniProtKB:Q5NBT9 PMID:32680975; enables, IPI with UniProtKB:Q0J7U6 PMID:32680975; enables, IPI with UniProtKB:Q10NY2 PMID:32680975
- TGA2.1: enables, IPI with UniProtKB:Q9FDY4 PMID:24919709; enables, IPI with UniProtKB:Q75HA6 PMID:24919709
- LOC_Os02g05330: enables, IPI with UniProtKB:Q10SU5 PMID:23732981
- UAM2: enables, IPI with UniProtKB:Q8H8T0 PMID:17182701; enables, IPI with UniProtKB:Q6Z4G3 PMID:17182701
- SWI3C: enables, IPI with UniProtKB:Q0JJ05 PMID:32129897; enables, IPI with UniProtKB:Q6YTW6 PMID:32808364
- GPA1: enables, IPI with UniProtKB:Q10PI9 PMID:23526892; enables, IPI with UniProtKB:Q7X7S8 PMID:25728666; enables, IPI with UniProtKB:Q40687 (occurs in protein-containing complex) PMID:15078334
- NH5.1: enables, IPI with UniProtKB:Q0E342 PMID:24919709; enables, IPI with UniProtKB:Q69T21 PMID:24919709; enables, IPI with UniProtKB:Q6H434 PMID:24919709
- TIFY6A (Protein TIFY 6a): enables, IPI with UniProtKB:Q6Y9P5 PMID:23320078; enables, IPI with UniProtKB:Q60EH4 PMID:23320078
- NBS1: enables, IPI with UniProtKB:Q7XQR9 PMID:17182003
- NPR3: enables, IPI with UniProtKB:B7F924 PMID:24919709; enables, IPI with UniProtKB:Q5QM06 PMID:24919709; enables, IPI with UniProtKB:Q6L589 PMID:24919709
- RH3: enables, IPI with UniProtKB:Q9FDY4 PMID:22353606; enables, IPI with UniProtKB:Q75HA6 PMID:24919709
- ABI5: enables, IPI with UniProtKB:Q2R2W2 PMID:21055780; enables, IPI with UniProtKB:P37398 PMID:17604002; enables, IPI with UniProtKB:Q0D4J7 PMID:22071266
- RBP-208 (RNA-binding protein 208): enables, IPI with UniProtKB:Q9LJ04 PMID:30190374
- WOX1: enables, IPI with UniProtKB:Q5NBT9 PMID:25697101; enables, IPI with UniProtKB:Q0J7U6 PMID:25697101; enables, IPI with UniProtKB:Q10NY2 PMID:25697101
- MADS15 (MADS-box transcription factor 15): enables, IPI with UniProtKB:Q6EU39 PMID:10444103; enables, IPI with UniProtKB:Q10PZ9 PMID:11197326; enables, IPI with UniProtKB:Q10PZ9 PMID:12684538
- TIFY10C: enables, IPI with UniProtKB:Q60EH4 PMID:23320078; enables, IPI with UniProtKB:Q10JI3 PMID:40074903
- NMCP1B: enables, IPI with UniProtKB:Q53KK6 PMID:32129897
- PYL5: enables, IPI with UniProtKB:Q84JI0 PMID:22071266; enables, IPI with UniProtKB:Q6L4R7 PMID:26362328; enables, IPI with UniProtKB:Q6L5H6 PMID:28827170
- SPL11: enables, IPI with UniProtKB:Q75GR5 PMID:18586868
- SIZ1: enables, IPI with UniProtKB:Q0JCT1 PMID:22626555
- MPK5: enables, IPI with UniProtKB:Q0D715 PMID:25035404; enables, IPI with UniProtKB:Q5QN75 PMID:12177502
- SAPK10: enables, IPI with UniProtKB:Q6L4R7 PMID:26491145; enables, IPI with UniProtKB:Q6L5H6 PMID:28827170
- LIC: enables, IPI with UniProtKB:Q5Z7J0 PMID:22570626; enables, IPI with UniProtKB:Q9LWN0 PMID:22570626
- ACA5: enables, IPI with UniProtKB:Q5VRW2 PMID:24992889
- NRT2.1: enables, IPI with UniProtKB:Q6ZI50 PMID:21486304
- RPA1A: enables, IPI with UniProtKB:Q6K9U2 PMID:15978034; enables, IPI with UniProtKB:Q6H7J5 PMID:16428324
- NRT2.2: enables, IPI with UniProtKB:Q6ZI50 PMID:21486304
- TDR: enables, IPI with UniProtKB:Q7X8R0 PMID:23385589; enables, IPI with UniProtKB:Q5JNS0 PMID:23519457
- FIE1: enables, IPI with UniProtKB:Q10MI4 PMID:23150632; enables, IPI with UniProtKB:Q5VN06 PMID:23150632
- GSK4 (Shaggy-related protein kinase GSK4): enables, IPI with UniProtKB:Q5Z807 PMID:22570626
- RLI1: enables, IPI with UniProtKB:Q69XJ0 (occurs in nucleus) PMID:29610209; enables, IPI with UniProtKB:Q6Z156 (occurs in nucleus) PMID:35640569; enables, IPI with UniProtKB:Q6Z784 PMID:35640569
- REM4.1: enables, IPI with UniProtKB:Q6Z4U4 PMID:27424498
- COPT2: enables, IPI with UniProtKB:Q6YZF3 PMID:20852017; enables, IPI with UniProtKB:Q94EE4 PMID:20852017
- OSH1: enables, IPI with UniProtKB:Q60EW9 PMID:29915329
- CNIH1: enables, IPI with UniProtKB:Q6H501 PMID:25750424; enables, IPI with UniProtKB:Q6H501 PMID:28723420
- LO9-177: enables, IPI with UniProtKB:Q0DDF6 PMID:27879391; enables, IPI with UniProtKB:Q8LNC7 PMID:27879391; enables, IPI with UniProtKB:Q10R47 PMID:27879391
- ADA2: enables, IPI with UniProtKB:Q0D3I7 PMID:28487409; enables, IPI with UniProtKB:Q338B9 PMID:28487409
- Xa26 (non-specific serine/threonine protein kinase): enables, IPI with UniProtKB:Q7XV05 PMID:24482436
- BHLH148: enables, IPI with UniProtKB:Q7XEZ1 PMID:21332845; enables, IPI with UniProtKB:Q8GRS2 PMID:21332845; enables, IPI with UniProtKB:Q8GSI0 PMID:21332845
- TOP6B (DNA topoisomerase 6 subunit B): enables, IPI with UniProtKB:Q2QM00 PMID:21637817
- VPS9A: enables, IPI with UniProtKB:Q0ILQ6 PMID:23723154; enables, IPI with UniProtKB:Q10AZ7 PMID:24488962
- XB15 (Protein phosphatase 2C 35): enables, IPI with UniProtKB:Q1MX30 PMID:20118235; enables, IPI with UniProtKB:Q40640 PMID:18817453
- RH1: enables, IPI with UniProtKB:Q9FDY4 PMID:22353606; enables, IPI with UniProtKB:Q75HA6 PMID:24919709
- GHD7: enables, IPI with UniProtKB:Q852L0 PMID:23789941
- CUL1 (Cullin-1): enables, IPI with UniProtKB:Q5VMP0 PMID:24616269
- TBP2 (TATA-binding protein 2): enables, IPI with UniProtKB:A0A0P0X9Z7 PMID:28818372
- GAMYB: enables, IPI with UniProtKB:Q8LH59 PMID:22773748
- NHO1 (Transcription factor NIGTH1): enables, IPI with UniProtKB:Q7X8B5 PMID:24992889
- ILI3 (Transcription factor ILI3): enables, IPI with UniProtKB:Q6ASS9 PMID:27879391
- atpB: enables, IPI with UniProtKB:Q0E3V2 PMID:27585744
- PCF1: enables, IPI with UniProtKB:Q7EXZ2 PMID:24170127; enables, IPI with UniProtKB:Q6ZBH6 PMID:9338963
- STRK1: enables, IPI with UniProtKB:Q10S82 PMID:29581216; enables, IPI with UniProtKB:Q0D9C4 PMID:29581216; enables, IPI with UniProtKB:Q0E4K1 PMID:29581216
- LFNR2: enables, IPI with UniProtKB:Q03200 PMID:26941088; enables, IPI with UniProtKB:Q10A77 PMID:26941088
- BZR1: enables, IPI with UniProtKB:Q6ZKC0 PMID:17699623
- EAT1: enables, IPI with UniProtKB:Q6YUS3 PMID:23385589
- BCL2: enables, IPI with UniProtKB:Q7XR02 PMID:34360554
- EL2: enables, IPI with UniProtKB:P29618 PMID:17599908; enables, IPI with UniProtKB:Q10QA2 PMID:17599908
- NFYB2 (Nuclear transcription factor Y subunit B-2): enables, IPI with UniProtKB:Q655V5 PMID:18193457
- TRAB1: enables, IPI with UniProtKB:P37398 PMID:10611387
- RH2: enables, IPI with UniProtKB:Q9FDY4 PMID:22353606; enables, IPI with UniProtKB:Q75HA6 PMID:24919709
- TPR2: enables, IPI with UniProtKB:Q2RBP2 PMID:24336200; enables, IPI with UniProtKB:A3AWH5 PMID:32680975; enables, IPI with UniProtKB:Q7XM13 PMID:25697101
- MYC2: enables, IPI with UniProtKB:Q7XPM8 PMID:24647160
- CRC1: enables, IPI with UniProtKB:Q7FAD5 PMID:23943860; enables, IPI with UniProtKB:Q75RY2 PMID:23943860
- SKP1: enables, IPI with UniProtKB:Q5VMP0 PMID:24616269
- PYL9: enables, IPI with UniProtKB:Q0JLP9 PMID:24743650; enables, IPI with UniProtKB:Q6L5H6 PMID:28827170; enables, IPI with UniProtKB:Q6L4R7 PMID:26362328
- TGAL11 (Transcription factor TGAL11): enables, IPI with UniProtKB:Q0JJ01 PMID:24919709; enables, IPI with UniProtKB:A2CIR7 PMID:24919709
- EHD3: enables, IPI with UniProtKB:Q6K431 PMID:24420930
- NAC20: enables, IPI with UniProtKB:Q5VNK1 PMID:27872632; enables, IPI with UniProtKB:Q5VNK1 PMID:32989010
- AP2-1: enables, IPI with UniProtKB:Q0J7U6 PMID:26631749
- CATA: enables, IPI with UniProtKB:Q7XR88 PMID:29581216
- RAD: enables, IPI with UniProtKB:P17070 PMID:22247560
- MADS13: enables, IPI with UniProtKB:Q0J466 PMID:12395189; enables, IPI with UniProtKB:Q0J466 PMID:12684538
- NH5.2: enables, IPI with UniProtKB:Q0E342 PMID:24919709; enables, IPI with UniProtKB:Q69T21 PMID:24919709; enables, IPI with UniProtKB:Q6H434 PMID:24919709
- CYCD5-3 (Cyclin-D5-3): enables, IPI with UniProtKB:Q10SY2 PMID:17599908
- SGT1: enables, IPI with UniProtKB:Q6EPW7 PMID:18257679; enables, IPI with UniProtKB:P49027 PMID:18723578; enables, IPI with UniProtKB:Q6EPW7 PMID:18156216
- RACK1A: enables, IPI with UniProtKB:Q6EPW7 PMID:18723578; enables, IPI with UniProtKB:Q0JL44 PMID:18723578; enables, IPI with UniProtKB:Q9SSX0 PMID:18723578
- SAPK8: enables, IPI with UniProtKB:Q6L4R7 PMID:26491145
- RGA5: enables, IPI with UniProtKB:F7J0M4 PMID:25024433
- BZIP46: enables, IPI with UniProtKB:Q6ZI44 PMID:22301130; enables, IPI with UniProtKB:Q0D4J7 PMID:22301130; enables, IPI with UniProtKB:Q10Q07 PMID:27468891
- PCF2: enables, IPI with UniProtKB:Q7EXZ2 PMID:24170127; enables, IPI with UniProtKB:O23875 PMID:9338963
- NFYC2: enables, IPI with UniProtKB:Q0J7P4 PMID:26542958; enables, IPI with UniProtKB:Q75IZ7 PMID:26542958; enables, IPI with UniProtKB:Q69J40 PMID:26542958
- RPA2A: enables, IPI with UniProtKB:Q6YZ49 PMID:15978034; enables, IPI with UniProtKB:Q10Q08 PMID:15978034; enables, IPI with UniProtKB:Q9SDK9 PMID:16428324
- FL: enables, IPI with UniProtKB:Q655Y0 PMID:21910771
- BCL1: enables, IPI with UniProtKB:Q7XR02 PMID:34360554; enables, IPI with UniProtKB:Q6ASS9 PMID:34360554; enables, IPI with UniProtKB:Q0J0G7 PMID:34360554
- TRX1: enables, IPI with UniProtKB:Q6ZJM9 PMID:24420930
- PKS10: enables, IPI with UniProtKB:Q10SS2 PMID:35748750
- TGAL4 (Transcription factor TGAL4): enables, IPI with UniProtKB:Q9FDY4 PMID:24919709; enables, IPI with UniProtKB:Q75HA6 PMID:24919709
- GRF4: enables, IPI with UniProtKB:Q6AVI1 PMID:27107174; enables, IPI with UniProtKB:Q6AVI1 PMID:27250747; enables, IPI with UniProtKB:Q60EZ2 PMID:27250747
- WRKY51: enables, IPI with UniProtKB:Q6QHD1 PMID:16623886
- RPA2C (Replication protein A 32 kDa subunit C): enables, IPI with UniProtKB:Q65XV7 PMID:16428324; enables, IPI with UniProtKB:Q9SDK9 PMID:16428324
- TIFY11G (Protein TIFY 11g): enables, IPI with UniProtKB:Q10JI3 PMID:40074903
- MADS14 (MADS-box transcription factor 14): enables, IPI with UniProtKB:Q6EU39 PMID:10444103; enables, IPI with UniProtKB:Q10PZ9 PMID:11197326; enables, IPI with UniProtKB:Q0J466 PMID:12684538
- CATC: enables, IPI with UniProtKB:Q7XR88 PMID:29581216; enables, IPI with UniProtKB:Q10CE4 PMID:26900141; enables, IPI with UniProtKB:Q8H3I4 PMID:26900141
- TIFY11A: enables, IPI with UniProtKB:Q6Y9P5 PMID:23320078; enables, IPI with UniProtKB:Q60EH4 PMID:23320078; enables, IPI with UniProtKB:Q75KV9 PMID:21332845
- RAB5A: enables, IPI with UniProtKB:Q10NQ3 PMID:23723154; enables, IPI with UniProtKB:Q0J9Y2 PMID:32471860; enables, IPI with UniProtKB:Q0DGP6 PMID:32471860
- GPA3: enables, IPI with UniProtKB:Q10NQ3 PMID:24488962
- ILI5: enables, IPI with UniProtKB:Q8LNC7 PMID:27879391; enables, IPI with UniProtKB:Q7XR02 PMID:27879391; enables, IPI with UniProtKB:Q6ASS9 PMID:27879391
- RBP-L: enables, IPI with UniProtKB:Q9LJ04 PMID:30190374; enables, IPI with UniProtKB:Q0ILQ6 PMID:32471860
- RFT1: enables, IPI with UniProtKB:Q69T22 PMID:28254780
- SKP20: enables, IPI with UniProtKB:Q5VMP0 PMID:24616269
- DIS1: enables, IPI with UniProtKB:Q6K8D9 PMID:22067990; enables, IPI with UniProtKB:Q6YY75 PMID:21719639
- PTD: enables, IPI with UniProtKB:B9F1C0 PMID:30589140; enables, IPI with UniProtKB:B9F1C0 PMID:31266799; enables, IPI with UniProtKB:I6PL68 PMID:30589140
- RPA1B: enables, IPI with UniProtKB:Q6K9U2 PMID:15978034
- PIL13: enables, IPI with UniProtKB:A0A0P0WQ90 PMID:21549224; enables, IPI with UniProtKB:Q689G9 PMID:17485859; enables, IPI with UniProtKB:Q689G9 PMID:21549224
- BSL1 (Serine/threonine-protein phosphatase BSL1 homolog): enables, IPI with UniProtKB:B9FDE0 PMID:26697897
- INP1: enables, IPI with UniProtKB:A0A0P0VIP0 PMID:32284546
- YCHF1: enables, IPI with UniProtKB:Q6YWF1 PMID:19086295; enables, IPI with UniProtKB:Q6YWF1 PMID:23550829
- ERDJ3B: enables, IPI with UniProtKB:Q6Z7B0 PMID:24153418
- RAC3 (Rac-like GTP-binding protein 3): enables, IPI with UniProtKB:P49027 PMID:18723578
- GF14D (14-3-3-like protein GF14-D): enables, IPI with UniProtKB:Q8RZ35 PMID:21055780
- KU80 (ATP-dependent DNA helicase 2 subunit KU80): enables, IPI with UniProtKB:Q7F1M0 PMID:19923234
- TGA2.3 (Transcription factor TGA2.3): enables, IPI with UniProtKB:Q9FDY4 PMID:24919709; enables, IPI with UniProtKB:Q75HA6 PMID:24919709
- FLS2 (LRR receptor-like serine/threonine-protein kinase FLS2): enables, IPI with UniProtKB:Q7XV05 PMID:24482436
- COI1B: enables, IPI with UniProtKB:Q7XPM8 PMID:24647160; enables, IPI with UniProtKB:Q6ZJU3 PMID:23320078; enables, IPI with UniProtKB:Q6ES51 PMID:23320078
- COPT1: enables, IPI with UniProtKB:Q6YZF3 PMID:20852017; enables, IPI with UniProtKB:Q60EN8 PMID:20852017
- TIP2: enables, IPI with UniProtKB:Q6YUS3 PMID:23519457
- ISA1: enables, IPI with UniProtKB:Q10F03 PMID:24456533
- BC1: enables, IPI with UniProtKB:Q6ASS9 (occurs in nucleus) PMID:27879391; enables, IPI with UniProtKB:Q7XR02 PMID:27879391; enables, IPI with UniProtKB:A3BV95 PMID:34360554
- HD5: enables, IPI with UniProtKB:Q9XE33 PMID:26542958; enables, IPI with UniProtKB:Q655V5 PMID:26542958; enables, IPI with UniProtKB:A6BLW4 PMID:26542958
- TUD1: enables, IPI with UniProtKB:Q0DJ33 PMID:23526892
- STAR1: enables, IPI with UniProtKB:Q5W7C1 PMID:19244140
- STAR2: enables, IPI with UniProtKB:Q0D9V6 PMID:19244140
- MADS6: enables, IPI with UniProtKB:Q0D4T4 PMID:10444103; enables, IPI with UniProtKB:Q0DEB8 PMID:10444103; enables, IPI with UniProtKB:Q0J466 PMID:10444103
- WRKY62: enables, IPI with UniProtKB:Q1MX30 PMID:19825552; enables, IPI with UniProtKB:Q2R2D5 PMID:22735448
- ZEP1: enables, IPI with UniProtKB:Q7XK25 PMID:23943860
- PP2C53: enables, IPI with UniProtKB:Q6I5C3 PMID:26362328; enables, IPI with UniProtKB:Q5Z8S0 PMID:26362328; enables, IPI with UniProtKB:Q7XBY6 PMID:26491145
- 4CLL9: enables, IPI with UniProtKB:Q10SS2 PMID:35748750
- GIF1: enables, IPI with UniProtKB:Q6ZIK5 PMID:27107174; enables, IPI with UniProtKB:Q6ZIK5 PMID:27250747
- SKP5: enables, IPI with UniProtKB:Q5VMP0 PMID:24616269
- DBB1: enables, IPI with UniProtKB:Q84KJ3 PMID:12711392
- NFYB8: enables, IPI with UniProtKB:A6BLW4 PMID:26542958; enables, IPI with UniProtKB:Q655V5 PMID:26542958; enables, IPI with UniProtKB:Q9XE33 PMID:26542958
- BSK3: enables, IPI with UniProtKB:Q60EX6 PMID:26697897; enables, IPI with UniProtKB:Q942F3 PMID:26697897
- MSP1: enables, IPI with UniProtKB:Q2QR54 PMID:18248596
- SPX2: enables, IPI with UniProtKB:Q0J995-1 PMID:35640569; enables, IPI with UniProtKB:Q6Z156 PMID:35640569
- DDB2: enables, IPI with UniProtKB:Q6L4S0 PMID:12711392
- SIT1: enables, IPI with UniProtKB:Q6I621 PMID:31221736
- P58A: enables, IPI with UniProtKB:Q6Z7B0 PMID:24153418
- LAX1: enables, IPI with UniProtKB:Q10S44 PMID:22437844; enables, IPI with UniProtKB:G3XKQ9 PMID:21963665
- PYL10: enables, IPI with UniProtKB:Q6L4R7 PMID:26491145; enables, IPI with UniProtKB:Q6L4R7 PMID:26362328; enables, IPI with UniProtKB:Q6L5H6 PMID:28827170
- NFYC4: enables, IPI with UniProtKB:Q0J7P4 PMID:26542958; enables, IPI with UniProtKB:Q75IZ7 PMID:26542958; enables, IPI with UniProtKB:Q69J40 PMID:26542958
- FTIP7: enables, IPI with UniProtKB:P46609 PMID:29915329
- FEN1A: enables, IPI with UniProtKB:P17070 PMID:11851910
- MYBS1: enables, IPI with UniProtKB:Q0JIC2 PMID:22773748
- Q5JKX0: enables, IPI with UniProtKB:Q6K271 PMID:16820865; enables, IPI with UniProtKB:Q6K271 PMID:18854333; enables, IPI with UniProtKB:Q6K271 PMID:19561057
- DLT: enables, IPI with UniProtKB:Q60EZ2 PMID:22685166
- CWZF7: enables, IPI with UniProtKB:Q8W0W4 PMID:28818372
- SERK2: enables, IPI with UniProtKB:Q2R2D5 PMID:24482436; enables, IPI with UniProtKB:Q00KZ8 PMID:24482436; enables, IPI with UniProtKB:Q0JA29 PMID:24482436
- SPIN1: enables, IPI with UniProtKB:Q0IMG9 PMID:18586868
- EZ1: enables, IPI with UniProtKB:Q6ZJW8 PMID:23150632; enables, IPI with UniProtKB:Q6ZJX0 PMID:23505380; enables, IPI with UniProtKB:Q6ZJX0 PMID:23150632
- CCR1: enables, IPI with UniProtKB:Q9SSX0 PMID:16380417
- WOX11: enables, IPI with UniProtKB:Q75LL6 PMID:28487409; enables, IPI with UniProtKB:Q7F4G5 PMID:26307379
- GAP1: enables, IPI with UniProtKB:Q6Z1J6 PMID:19086295; enables, IPI with UniProtKB:Q6Z1J6 PMID:23550829
- Os10g0403800 (Os10g0403800 protein): enables, IPI with UniProtKB:Q6YUX0 PMID:27879391; enables, IPI with UniProtKB:Q6ASS9 PMID:27879391
- CSN5: enables, IPI with UniProtKB:Q2R482 PMID:18755073
- JAMYB: enables, IPI with UniProtKB:Q84R94 PMID:32504578
- RLK10: enables, IPI with UniProtKB:Q8H8C7 PMID:21070404
- NAC048: enables, IPI with UniProtKB:Q53NF7 PMID:20632034
- LOC_Os02g56130: enables, IPI with UniProtKB:Q67VC8 PMID:15206945; enables, IPI with UniProtKB:Q9SXQ6 PMID:11851910; enables, IPI with UniProtKB:Q64MA3 PMID:22247560
- TIFY10A: enables, IPI with UniProtKB:Q6Y9P5 PMID:23320078; enables, IPI with UniProtKB:Q60EH4 PMID:23320078; enables, IPI with UniProtKB:Q75KV9 PMID:21332845
- NAC26: enables, IPI with UniProtKB:Q9FTY0 PMID:27872632; enables, IPI with UniProtKB:Q9FTY0 PMID:32989010; enables, IPI with UniProtKB:Q6H8A9 PMID:27872632
- FCA: enables, IPI with UniProtKB:Q5JKX0 PMID:16820865; enables, IPI with UniProtKB:Q5JKX0 PMID:18854333; enables, IPI with UniProtKB:Q5JKX0 PMID:19561057
- POLL: enables, IPI with UniProtKB:P17070 PMID:15206945
- BIP5 (Heat shock 70 kDa protein BIP5): enables, IPI with UniProtKB:Q10MW6 PMID:24153418
- BAK1: enables, IPI with UniProtKB:Q942F3 PMID:27424498; enables, IPI with UniProtKB:Q7XII4 PMID:27424498
- SPX4: enables, IPI with UniProtKB:Q6F6A2 PMID:27080106; enables, IPI with UniProtKB:Q0JEB7 PMID:33128314
- IPI1: enables, IPI with UniProtKB:Q7EXZ2 PMID:28298520
- APG: enables, IPI with UniProtKB:Q6YUX0 PMID:23136524; enables, IPI with UniProtKB:Q0DUR2 PMID:22363621
- CDKA-1 (Cyclin-dependent kinase A-1): enables, IPI with UniProtKB:Q10SY2 PMID:17599908
- RPA3 (Replication protein A 14 kDa subunit): enables, IPI with UniProtKB:Q6K9U2 PMID:16428324; enables, IPI with UniProtKB:Q5Z8L1 PMID:16428324; enables, IPI with UniProtKB:Q6H7J5 PMID:16428324
- SPX1: enables, IPI with UniProtKB:Q0J995-1 PMID:35640569; enables, IPI with UniProtKB:Q6Z156 PMID:35640569; enables, IPI with UniProtKB:Q0J995 (occurs in nucleus) PMID:29610209
- H3 (Histone H3.3): enables, IPI with UniProtKB:Q6L4L4 PMID:22626555
- FBN5: enables, IPI with UniProtKB:Q75HZ9 PMID:28751900
- TGA2.2 (Transcription factor TGA2.2): enables, IPI with UniProtKB:Q9FDY4 PMID:24919709; enables, IPI with UniProtKB:Q75HA6 PMID:24919709
- MCM2: enables, IPI with UniProtKB:Q8H936 PMID:18755073
- LOC_Os07g46410: enables, IPI with UniProtKB:Q6ER94 PMID:19345687; enables, IPI with UniProtKB:Q6ER94 PMID:25448674
- TGAL9 (Transcription factor TGAL9): enables, IPI with UniProtKB:Q2RAQ5 PMID:24919709; enables, IPI with UniProtKB:Q2QXZ2 PMID:24919709
- RPN10: enables, IPI with UniProtKB:Q6K881 PMID:28254780
- MADS5 (MADS-box transcription factor 5): enables, IPI with UniProtKB:Q6EU39 PMID:10444103; enables, IPI with UniProtKB:Q6EU39 PMID:12684538
- FTIP1: enables, IPI with UniProtKB:Q8VWH2 PMID:28254780; enables, IPI with UniProtKB:Q6K881 PMID:28254780
- RBOHB: enables, IPI with UniProtKB:Q9SSX0 PMID:19864426; enables, IPI with UniProtKB:P49027 PMID:18723578
- STS1: enables, IPI with UniProtKB:Q8H305 PMID:35748750; enables, IPI with UniProtKB:Q7XXL2 PMID:35748750
- NAC071: enables, IPI with UniProtKB:Q7F2L3 PMID:20632034; enables, IPI with UniProtKB:Q75HE5 PMID:20632034
- NPR1: enables, IPI with UniProtKB:Q5ZEF1 PMID:22353606; enables, IPI with UniProtKB:Q6L589 PMID:22353606; enables, IPI with UniProtKB:Q5QM06 PMID:22353606
- YL1: enables, IPI with UniProtKB:P12085 PMID:27585744
- AIP2: enables, IPI with UniProtKB:Q6Z6S1 PMID:21467577
- TPR1: enables, IPI with UniProtKB:Q2RBP2 PMID:24336200; enables, IPI with UniProtKB:A3AWH5 PMID:32680975; enables, IPI with UniProtKB:Q7XM13 PMID:25697101
- COI2 (Coronatine-insensitive protein homolog 2): enables, IPI with UniProtKB:Q7XV97 PMID:23320078; enables, IPI with UniProtKB:Q8GRS2 PMID:23320078; enables, IPI with UniProtKB:Q7XEZ1 PMID:23320078
- PLIM2B (LIM domain-containing protein PLIM2b): enables, IPI with UniProtKB:Q6ZEZ5 PMID:19224952
- NINJA3: enables, IPI with UniProtKB:Q94LG1 PMID:40074903; enables, IPI with UniProtKB:Q7XEZ1 PMID:40074903; enables, IPI with UniProtKB:Q8GRS2 PMID:40074903
- CEBIP (Chitin elicitor-binding protein): enables, IPI with UniProtKB:D7UPN3 PMID:21070404
- D14: enables, IPI with UniProtKB:Q2RBP2 PMID:25713176; enables, IPI with UniProtKB:Q5VMP0 PMID:24616269; enables, IPI with UniProtKB:Q7G7J6 PMID:24131983
- RGB1: enables, IPI with UniProtKB:Q0DJ33 (occurs in protein-containing complex) PMID:15078334; enables, IPI with UniProtKB:Q6YXX9 (occurs in protein-containing complex) PMID:15078334; enables, IPI with UniProtKB:Q75WU1 (occurs in protein-containing complex) PMID:15078334
- RAA1: enables, IPI with UniProtKB:Q9FXT8 PMID:18701670
- BAS1: enables, IPI with UniProtKB:Q70G58 PMID:19345687; enables, IPI with UniProtKB:Q70G58 PMID:25448674
- GLO4: enables, IPI with UniProtKB:Q10S82 PMID:26900141; enables, IPI with UniProtKB:Q0D9C4 PMID:26900141
- LECRKS7: enables, IPI with UniProtKB:Q6H6M5 PMID:32284546
- TGAL1 (Transcription factor TGAL1): enables, IPI with UniProtKB:Q75HA6 PMID:24919709; enables, IPI with UniProtKB:Q0JJ01 PMID:24919709; enables, IPI with UniProtKB:Q9FDY4 PMID:24919709
- MKK1 (Mitogen-activated protein kinase kinase 1): enables, IPI with UniProtKB:Q10N20 PMID:12177502
- APO1: enables, IPI with UniProtKB:Q0JAI1 PMID:21910771
- TIC62: enables, IPI with UniProtKB:P41344 PMID:26941088; enables, IPI with UniProtKB:Q6ZFJ3 PMID:26941088
- LG2: enables, IPI with UniProtKB:Q9FDY4 PMID:24919709; enables, IPI with UniProtKB:Q75HA6 PMID:24919709
- HAL3: enables, IPI with UniProtKB:Q7XTV7 PMID:19543273
- SHOC1: enables, IPI with UniProtKB:Q6L5B5 PMID:30589140; enables, IPI with UniProtKB:Q6L5B5 PMID:31266799; enables, IPI with UniProtKB:Q5N829 PMID:31266799
- TIFY3: enables, IPI with UniProtKB:Q60EH4 PMID:24647160; enables, IPI with UniProtKB:Q336P5 PMID:24647160; enables, IPI with UniProtKB:Q10JI3 PMID:40074903
- HD16: enables, IPI with UniProtKB:E5RQA1 PMID:23789941; enables, IPI with UniProtKB:Q7G7J6 PMID:20400938
- TIFY11C (Protein TIFY 11c): enables, IPI with UniProtKB:Q84QA7 PMID:23320078; enables, IPI with UniProtKB:Q6Y9P5 PMID:23320078; enables, IPI with UniProtKB:Q60EH4 PMID:23320078
- MRE11: enables, IPI with UniProtKB:Q7XD82 PMID:17182003
- RAC6: enables, IPI with UniProtKB:P49027 PMID:18723578
- SKIPA: enables, IPI with UniProtKB:Q10F03 PMID:19339499; enables, IPI with UniProtKB:Q10L91 PMID:22067990
- BIP131: enables, IPI with UniProtKB:Q942F3
- BHLH3: enables, IPI with UniProtKB:Q7XAQ6 PMID:22437844
- AIP1: enables, IPI with UniProtKB:Q6Z6S1 PMID:21467577
- NSF: enables, IPI with UniProtKB:Q9LJ04 PMID:32471860; enables, IPI with UniProtKB:Q0ILQ6 PMID:32471860; enables, IPI with UniProtKB:P41095 PMID:25848690
- SHI1: enables, IPI with UniProtKB:Q7EXZ2 PMID:30914468
- GSK2: enables, IPI with UniProtKB:Q6ZIK5 PMID:27250747; enables, IPI with UniProtKB:Q9LWU9 PMID:22685166; enables, IPI with UniProtKB:Q94CV1 PMID:27332964
- TPR3 (Protein TPR3): enables, IPI with UniProtKB:Q2RBP2 PMID:24336200; enables, IPI with UniProtKB:A3AWH5 PMID:32680975; enables, IPI with UniProtKB:Q7XM13 PMID:25697101
- CLF: enables, IPI with UniProtKB:Q6ZJW8 PMID:23150632
- NAC002: enables, IPI with UniProtKB:Q53NF7 PMID:20632034
- BHLH154: enables, IPI with UniProtKB:Q7XR02 PMID:20009022
- MADS7 (MADS-box transcription factor 7): enables, IPI with UniProtKB:Q6EU39 PMID:10444103; enables, IPI with UniProtKB:Q2QW53 PMID:12395189; enables, IPI with UniProtKB:Q10CQ1 PMID:12684538
- HEI10: enables, IPI with UniProtKB:Q6L5B5 PMID:30589140; enables, IPI with UniProtKB:Q6L5B5 PMID:31266799; enables, IPI with UniProtKB:Q5N829 PMID:31266799
- GF14C (14-3-3-like protein GF14-C): enables, IPI with UniProtKB:Q7XI96 PMID:17699623
- NPR5: enables, IPI with UniProtKB:Q6F2N0 PMID:24919709; enables, IPI with UniProtKB:Q6H434 PMID:24919709; enables, IPI with UniProtKB:Q69T21 PMID:24919709
- XB3: enables, IPI with UniProtKB:Q1MX30 PMID:20118235; enables, IPI with UniProtKB:Q40640 PMID:17172358
- RGG2: enables, IPI with UniProtKB:Q40687 (occurs in protein-containing complex) PMID:15078334
- NINJA2: enables, IPI with UniProtKB:Q75LV6 PMID:40074903
- API5: enables, IPI with UniProtKB:Q5JK84 PMID:21467577; enables, IPI with UniProtKB:Q0JM17 PMID:21467577
- NRR: enables, IPI with UniProtKB:Q9FDY4 PMID:22353606; enables, IPI with UniProtKB:Q0JJ01 PMID:15986920; enables, IPI with UniProtKB:Q75HA6 PMID:24919709
- PAIR1: enables, IPI with UniProtKB:Q7XK25 PMID:23943860
- BHLH6: enables, IPI with UniProtKB:Q10B79 PMID:33128314
- WOX3 (WUSCHEL-related homeobox 3): enables, IPI with UniProtKB:Q7XM13 PMID:16284419
- NEK3 (Serine/threonine-protein kinase Nek3): enables, IPI with UniProtKB:Q7F9R9 PMID:19224952
- LFR: enables, IPI with UniProtKB:Q53KK6 PMID:32808364; enables, IPI with UniProtKB:Q0JCC3 PMID:32808364; enables, IPI with UniProtKB:Q60EX7 PMID:32808364
- RAC1: enables, IPI with UniProtKB:Q6K9A2 PMID:16380417; enables, IPI with UniProtKB:P49027 PMID:18723578; enables, IPI with UniProtKB:Q6EPW7 PMID:18156216
- D3: enables, IPI with UniProtKB:Q2RBP2 PMID:24336200; enables, IPI with UniProtKB:Q6H4D6 PMID:24616269; enables, IPI with UniProtKB:Q651E8 PMID:24616269
- Os09g0509000 (MORF/ORRM1/DAG-like MORF domain-containing protein): enables, IPI with UniProtKB:Q6K271 PMID:19561057
- BIP1: enables, IPI with UniProtKB:A0A0P0VG31 PMID:24153418; enables, IPI with UniProtKB:Q5JNB5 PMID:24153418; enables, IPI with UniProtKB:B9FHF3 PMID:24153418
- PHR2: enables, IPI with UniProtKB:Q0J995-1 (occurs in nucleus) PMID:35640569; enables, IPI with UniProtKB:Q6Z784 PMID:35640569; enables, IPI with UniProtKB:Q69XJ0 PMID:35640569
- WRKY71: enables, IPI with UniProtKB:Q0JEE2 PMID:16623886
- MADS8: enables, IPI with UniProtKB:Q6K271 PMID:19561057
- OFP8: enables, IPI with UniProtKB:Q60EZ2 PMID:27332964
- LAX2: enables, IPI with UniProtKB:Q7XAQ6 PMID:21963665
- TIFY6B (Protein TIFY 6b): enables, IPI with UniProtKB:Q60EH4 PMID:23320078; enables, IPI with UniProtKB:Q6Y9P5 PMID:23320078
- B'KAPPA: enables, IPI with UniProtKB:Q6H7D2 PMID:31221736
- SLR1: enables, IPI with UniProtKB:Q7EXZ2 PMID:30886331; enables, IPI with UniProtKB:Q10QA5 PMID:24131983; enables, IPI with UniProtKB:Q852L0 PMID:20400938
- TIFY10B (Protein TIFY 10b): enables, IPI with UniProtKB:Q6Y9P5 PMID:23320078; enables, IPI with UniProtKB:Q60EH4 PMID:23320078; enables, IPI with UniProtKB:Q75KV9 PMID:21332845
- PHR: enables, IPI with UniProtKB:Q10B79-1 PMID:27080106
- LIR1: enables, IPI with UniProtKB:P41344 PMID:26941088; enables, IPI with UniProtKB:Q6ZFJ3 PMID:26941088
- CATB: enables, IPI with UniProtKB:Q7XR88 PMID:29581216; enables, IPI with UniProtKB:Q10CE4 PMID:26900141; enables, IPI with UniProtKB:Q8H3I4 PMID:26900141
- GLO1: enables, IPI with UniProtKB:Q10S82 PMID:26900141; enables, IPI with UniProtKB:Q0D9C4 PMID:26900141
- RGA4: enables, IPI with UniProtKB:F7J0N2 PMID:25024433
- TDL1A: enables, IPI with UniProtKB:Q8RZV7 PMID:18248596
- D53: enables, IPI with UniProtKB:Q7EXZ2 PMID:28809396; enables, IPI with UniProtKB:Q5VMP0 PMID:24336200; enables, IPI with UniProtKB:Q10QA5 PMID:25713176
- PP2C51: enables, IPI with UniProtKB:Q8RZ35 PMID:28000033; enables, IPI with UniProtKB:Q6I5C3 PMID:28000033; enables, IPI with UniProtKB:Q0D4J7 PMID:28000033
- AP2-3: enables, IPI with UniProtKB:Q0J7U6 PMID:26631749
- PYL3: enables, IPI with UniProtKB:Q84JI0 PMID:26362328; enables, IPI with UniProtKB:Q6L4R7 PMID:26362328; enables, IPI with UniProtKB:Q6L5H6 PMID:28827170
- NAR2.1: enables, IPI with UniProtKB:P0DKG9 PMID:21486304; enables, IPI with UniProtKB:P0DKH0 PMID:21486304; enables, IPI with UniProtKB:Q94JG1 PMID:21486304
- GCN5: enables, IPI with UniProtKB:Q75LL6 PMID:28487409
- SAPK2: enables, IPI with UniProtKB:Q69TW5 PMID:22301130; enables, IPI with UniProtKB:Q8RZ35 PMID:22071266; enables, IPI with UniProtKB:Q65XK7 PMID:28000033
- PI4KG4: enables, IPI with UniProtKB:Q69T22 PMID:28254780; enables, IPI with UniProtKB:O82143 PMID:28254780
- PP2C06: enables, IPI with UniProtKB:Q5Z8S0 PMID:24743650
- HIP1 (Probable E3 ubiquitin-protein ligase HIP1): enables, IPI with UniProtKB:Q69K55 PMID:19543273
- ZIP4: enables, IPI with UniProtKB:B9F1C0 PMID:31266799; enables, IPI with UniProtKB:I6PL68 PMID:31266799
- RPA1C (Replication protein A 70 kDa DNA-binding subunit C): enables, IPI with UniProtKB:Q5Z8L1 PMID:16428324
- PP2C50: enables, IPI with UniProtKB:Q6I5C3 PMID:28827170; enables, IPI with UniProtKB:Q5Z8S0 PMID:28827170; enables, IPI with UniProtKB:Q7XBY6 PMID:28827170
- UAM1: enables, IPI with UniProtKB:Q7FAY6 PMID:17182701; enables, IPI with UniProtKB:Q6Z4G3 PMID:17182701
- SPS2: enables, IPI with UniProtKB:Q0JD85 PMID:28751900
- CHR719: enables, IPI with UniProtKB:Q6YTW6 PMID:32808364
- NEK6: enables, IPI with UniProtKB:Q10L91 PMID:21719639
- PRR1: enables, IPI with UniProtKB:Q0JNI9 PMID:21549224; enables, IPI with UniProtKB:Q10CH5 PMID:17485859; enables, IPI with UniProtKB:Q10CH5 PMID:21549224
- PP2C30: enables, IPI with UniProtKB:Q6I5C3 PMID:22071266; enables, IPI with UniProtKB:Q5Z8S0 PMID:26362328; enables, IPI with UniProtKB:Q6I5C3 PMID:26362328
- SPL14: enables, IPI with UniProtKB:Q5Z8R1 PMID:28298520; enables, IPI with UniProtKB:Q652K4 PMID:30914468; enables, IPI with UniProtKB:Q2RBP2 PMID:28809396
- NPR2: enables, IPI with UniProtKB:Q5ZEF1 PMID:15986920; enables, IPI with UniProtKB:Q2QXL0 PMID:24919709; enables, IPI with UniProtKB:Q6IVC2 PMID:24919709
- TIFY9 (Protein TIFY 9): enables, IPI with UniProtKB:Q84QA7 PMID:23320078; enables, IPI with UniProtKB:Q60EH4 PMID:23320078; enables, IPI with UniProtKB:Q10JI3 PMID:40074903
- Os04g0636700 (CID domain-containing protein): enables, IPI with UniProtKB:Q6K271 PMID:19561057
